Chromosome 21 monosomy
Homo sapiens, Enrichr library Rare Diseases AutoRIF Gene Lists

Set type: genes associated with a disease
Resource: https://amp.pharm.mssm.edu/geneshot/

Genes (42):
- APP (amyloid beta precursor protein)
- ATL1 (atlastin GTPase 1)
- ATP5F1B (ATP synthase F1 subunit beta)
- ATP5PF (ATP synthase peripheral stalk subunit F6)
- CCS (copper chaperone for superoxide dismutase)
- CD4 (CD4 molecule)
- CDH5 (cadherin 5)
- CDX2 (caudal type homeobox 2)
- CHAT (choline O-acetyltransferase)
- COL1A1 (collagen type I alpha 1 chain)
- DNMT3B (DNA methyltransferase 3 beta)
- DYRK1A (dual specificity tyrosine phosphorylation regulated kinase 1A)
- FAS (Fas cell surface death receptor)
- FGF5 (fibroblast growth factor 5)
- GABPA (GA binding protein transcription factor subunit alpha)
- GABRB3 (gamma-aminobutyric acid type A receptor subunit beta3)
- GDF3 (growth differentiation factor 3)
- HSPA13 (heat shock protein family A (Hsp70) member 13)
- HTR2C (5-hydroxytryptamine receptor 2C)
- ITSN1 (intersectin 1)
- KCNJ6 (potassium inwardly rectifying channel subfamily J member 6)
- LAMA1 (laminin subunit alpha 1)
- LAMB1 (laminin subunit beta 1)
- LAMC1 (laminin subunit gamma 1)
- LGALS3BP (galectin 3 binding protein)
- LIPI (lipase I)
- MAG (myelin associated glycoprotein)
- MCAM (melanoma cell adhesion molecule)
- NPNT (nephronectin)
- NRIP1 (nuclear receptor interacting protein 1)
- OLAH (oleoyl-ACP hydrolase)
- PCDHB16 (protocadherin beta 16)
- PCDHB3 (protocadherin beta 3)
- PCDHB4 (protocadherin beta 4)
- PCDHB7 (protocadherin beta 7)
- PCDHB8 (protocadherin beta 8)
- PGD (phosphogluconate dehydrogenase)
- PTER (phosphotriesterase related)
- RUNX1 (RUNX family transcription factor 1)
- USP25 (ubiquitin specific peptidase 25)
- VWF (von Willebrand factor)
- ZEB2 (zinc finger E-box binding homeobox 2)
